CSB 26484114 Chip-Seq FIBROBLAST Human
Homo sapiens, Enrichr library ChEA 2022

Study: PMID:26484114
Set type: target genes near binding peaks of a transcription factor in ChIP experiments
Resource: https://maayanlab.cloud/chea3/

Genes (1594):
PADI4, SNX4, APEX1, TNFRSF13B, COBL, EPS8, ATP6V1C1, BMS1, MON1A, GOLIM4, ABCG4, HLTF, PPFIBP1, MYH7, HIF3A, RAB18, CCL19, DNPEP, GATA4, HTR1B, AMT, RPS2, FANCI, FAM131C, GPRC5D,
CD300A, UBAC2, EVC, KCNG1, RPS6KA4, ZIK1, KLHL27, ERGIC3, EDN3, TMEM11, TRIB1, RABGGTB, LUC7L3, VAMP1, SUCLG2, SAMHD1, THAP4, OCIAD2, ZNF777, PIGF, MIIP, LUZP1, PPDPF, MIB1, ZNF85,
ZNF622, WWTR1, TMF1, FKBP4, PSMC6, IMMT, APTX, NR4A3, PARP11, TSGA10IP, OR4C15, PSMB11, CCDC80, EXOSC3, ASXL1, CACNA2D4, POLR3E, PI4KB, MAML2, HEPHL1, CAPG, GDF5, GCNT7, ANKRD2, AARSD1,
DUXA, KIAA1586, LAPTM5, TSSK2, ZFAND3, TCFL5, FAM3D, TTPAL, WDR64, CDC42SE1, PAK4, ENPP2, ANKH, GLRB, OPN1SW, KLC2, NT5C1B, SPTLC1, ADCY5, ANKRD39, COL21A1, HSP90AB1, PLEKHG4B, MYLK2, NCOA5,
NPAS4, TAF10, CTSB, TINAGL1, ZNFX1, CDAN1, SNX31, SETDB1, TRIM41, CCDC85B, RBPJL, TEAD4, CNBP, FDFT1, SPG11, SPATA18, IL1R1, IGFBP3, REM2, IFI27L2, ZNF451, E2F6, CDV3, TCHHL1, NR1D1,
NSMCE1, ACR, GGT7, AJAP1, FZD2, PTN, AGTPBP1, NNMT, OPALIN, RELL1, E2F3, UCP3, BTNL9, PSMA7, ZMIZ2, PROCA1, SLC38A2, LAS1L, PSMD8, LIMS1, COL14A1, TMEM150B, CHCHD5, ZNF547, CXCR1,
ARHGAP19, APOA5, NICN1, TFDP1, BAG2, COX16, ACSS1, RAB3GAP1, CBLN4, MOGS, OR6S1, ADRA1B, LRCH3, OSGEP, ISCA1, TICAM2, SLA2, SUPT5H, PDE6H, MCL1, CTCFL, CMAS, RS1, MYO15A, ATOH1,
DLC1, DDX56, SCARB2, OR8K5, GPHA2, SHISA7, ASRGL1, PRR4, KCNA6, DIS3L2, DEFB124, LSM14A, DEFB121, CXCL17, SIPA1, YARS2, BGLAP, ANKRD33B, AMPH, KRCC1, NAGS, TRPC4AP, PCK2, CCDC142, WNK1,
RNF139, TTC14, FOXN3, RIN2, TNFRSF17, CDKL1, RPL41, DGCR6L, TSHR, NUAK1, HEBP1, MFHAS1, RND1, PRIM2, SLC2A1, SCTR, GFAP, APEH, DCUN1D4, LCA5L, ZNF583, KCNA1, CCL27, PPP6C, PACS1,
DPRX, DCAF11, ASAP3, LIFR, DNAJB5, HAS1, LEP, HTRA4, ZKSCAN4, UGGT1, P4HA3, BAG1, RBPJ, KRTAP9-3, CHRNB2, GEM, MAST1, PREX1, IL19, DRG2, ID1, DSN1, KRT33B, EPHA4, IGFN1,
PIGL, PBXIP1, CAMK2N1, DOCK5, HEMGN, MAN2C1, GLIPR2, ZNF660, BIN3, PTPN14, APOL5, MFSD6L, NCOA3, DAGLB, TNIP3, RPN2, TLN2, KRT3, PYROXD1, SH2D4A, CDC42EP4, CHRNA9, FHDC1, PKNOX2, SERPINA9,
CMTM8, CHRM1, EXTL1, ANTXR2, TMT1B, EAPP, WEE1, SPINK2, DPF3, TMPRSS5, MYL6, MFAP4, GCNT1, SCN5A, SEMG1, STC1, SCNN1A, BCR, MRPL11, MED10, CST8, DPYSL3, POU5F1B, DCLK2, CSMD3,
OR1K1, BCAT1, NTF3, ENTPD6, GJC1, GP9, RBM38, ZBTB1, KRT73, CCK, DCAF12, USP53, CRYAA, PRICKLE2, CGN, EIF4H, MCM3AP, SERPINE3, PPIA, THSD4, PKN3, SLC29A2, DHX35, RAPGEF2, KHK,
REN, PLEKHG6, EIF4E3, NAA30, RAI1, ENO1, DEFB1, GALK1, CTSK, EIF5A2, BTBD9, EEIG2, FERMT3, NRBP1, CLEC3B, CD27, MYNN, RTP3, EPCAM, STON2, GAL3ST3, SLC9A8, OLIG1, PTAFR, BCAS4,
FLOT1, CCDC107, SIK3, PRSS23, POLR2I, HINT2, XKR5, BRD4, MAL2, TAGLN3, ZMAT4, RHEBL1, PLXND1, MAN2B2, CCM2, PSORS1C1, SYNPO2, CUX2, ZNF662, KIAA1755, COL18A1, ZFAND2B, SH3PXD2A, TPRKB, ZNF184,
FRMD6, PSG5, GTPBP2, STX16, C1QL1, TAPBPL, SCGB1D2, CELF6, PSD3, MMP3, TMEM63B, LTBP2, SLC13A3, MTDH, OR5B3, SLC26A2, TPI1, DDX17, DYSF, PELI3, MED30, YWHAQ, TMEM216, HAO2, OSBPL2,
ING4, SPSB2, HSPA1B, CD4, CST1, FOXJ2, EXPH5, CNNM4, ZNF576, ZNF507, FOXS1, POLR1A, DEFB129, OVCH1, NGFR, GNG2, MED21, KIAA1143, TTC4, KLRD1, SPTB, PLA2G2F, MTSS1, CUL9, TRIM39,
TMED10, PTGER2, ERG, NETO2, GRHL3, APBB2, CHD7, PADI6, KCNS1, EYA2, CD86, MAPK7, FAM177A1, DDX11, MLXIPL, RPS24, DYNLL2, SH3D19, NAT1, ACOT8, STK38L, SF3B2, RAB11FIP4, EPN2, SMPDL3B,
ADAM32, GREM1, DUSP22, AGXT2, MYC, LTB4R, PNKD, ZNF579, UBE2V1, VGLL3, POFUT1, HSPA6, VPS13C, PPID, UBE2C, FOLR3, GABRR3, CALCOCO2, PECAM1, CEP68, BICD1, MMAA, FAM91A1, RHOD, RAB22A,
ASAH2, RTN4, STRN3, ATP13A2, ANXA2, PYGL, TJP3, MPZL1, MCFD2, ETNK2, TPD52L2, SCG5, IL1A, ALOXE3, ARSA, DEFA5, CA9, AQP3, SCGB2A2, CHRNA6, FTH1, PLS1, SPACA3, ACSF2, PODNL1,
PADI3, GNG12, SLC16A1, CDC16, TGIF2, TBC1D22A, ZNF263, PKD2L2, MUS81, TMEM151A, USP18, BLCAP, ZNF697, C1QTNF7, HOXD1, CST9L, MAFB, MYT1, NHSL3, OR51I2, NDUFB6, SNX21, CYP7A1, ZNF404, FGF16,
OR10J1, C1QTNF2, RORA, INSIG2, PDE1C, STIM1, TRIM7, CLEC4A, CHI3L1, TFAP2E, MRFAP1, CCL20, BPI, ZMYND8, PSMD13, BICD2, PDZK1, RAB19, MED6, BRCA2, ANGPT1, PABPC1L, PDCD1LG2, FKBP11, ATP6V0B,
C1QL2, OR4L1, BBS7, STBD1, FHOD1, TRPV5, CPEB1, ARFGEF2, MATN3, RAP1A, DIO1, MCEE, ADRA2B, LRRC23, CST9, CXCR4, DUSP16, ADAMTS17, IER5L, PRDX6, EDNRA, CFLAR, ITGB5, RUVBL1, CEBPB,
GXYLT2, MYCBPAP, MTMR1, SCGB1D4, LBP, SPINT3, RAB15, TMEM106A, PGF, LENEP, AVPI1, DNAAF19, PIKFYVE, FOXM1, GNAT2, TEX101, PLAUR, LGALS3, MC3R, NR1I2, CMBL, MYOM2, IFNAR1, GPATCH1, TRAK1,
RETNLB, KIF13B, SNX27, CPOX, ADORA2B, TMEM185B, ATP1A2, DCXR, PDGFC, SACK1C, TYW2, ARL2, LPCAT3, ACTB, RMND5B, ACSS2, R3HDML, HM13, DDX59, RP1L1, MBOAT1, TULP3, NEIL2, ZC3HAV1, GNA12,
CCDC149, ZNF426, DEFB119, RHCG, TFEB, TMCO1, MCM4, PEX5, CCHCR1, LIPT2, PSORS1C2, EPAS1, CPN1, PHF11, PLXDC1, MPRIP, PIGU, GJC3, AKAP8, PFKFB1, FAM107A, UNC13A, NRM, DBI, TMEM43,
TMEM229B, IL10, NKX2-1, MGP, MRPL35, PTCRA, TNFRSF9, NCAPD2, ADCK2, TOP1, MAB21L2, TARS2, CHRNB3, PDF, SEC14L1, PPP1R15B, LOXL1, PTCD3, IGFBPL1, EIF2AK3, PYCR2, BTG2, GPX4, TPSD1, GFRAL,
SLC41A3, PPP4R2, ADHFE1, MAPKAP1, RPIA, CLDN20, RPL11, SNAPC1, RARRES1, TOM1L2, PCP4, SIX6, RUNX1T1, ARID3B, ODC1, EEF1G, DNAH8, SLC25A32, HMGCS1, CLCNKA, IL38, TPMT, ROR2, WNT5B, ANKRD17,
MAP3K8, PEMT, JMY, LRFN2, FUCA1, DPP9, SLC43A3, SACM1L, THBS1, RAB5B, TRIM63, MLLT6, KLRK1, RPS26, PIP5KL1, LMBR1L, SCAND1, MITD1, AXIN2, XPA, CDSN, FGF3, PRUNE2, AADACL3, ARHGAP18,
FCRLA, UGT2B4, GTSF1L, RPS21, CCDC33, KRTAP2-4, TAF9, SLC22A14, KCNA5, TAF5L, FGFBP2, ZNF691, MAP3K11, CCDC51, FBXL14, OPTC, PDCD6IP, BTG3, SRC, HDAC7, ELMO2, EGLN3, SCN4A, ELOVL3, SDR39U1,
TSN, CCIN, MTOR, FADS2, DPH2, GPRC5A, NBPF10, MED9, ENOPH1, DEFB135, RDH13, SNRK, UTP23, PIWIL2, FABP1, NOL10, CLEC16A, FITM2, LONRF1, PNMA1, AP1M1, VWF, MYO1E, VAX2, TAF15,
ENO2, FYRD1, RNF113B, MRPS35, TBL1XR1, CAPZA1, UBL4B, NLRP2, FGL1, COL27A1, SFXN5, FLNB, RCC1, SMPD1, CABP5, DCUN1D1, SPINK4, BTLA, XIRP1, ZNF518A, CACNG2, GHRH, PIGO, ITPKA, MMP12,
TPX2, JDP2, MED24, PEX26, GRK7, KCNB1, NOL3, FJX1, FOSL1, IFFO1, DISC1, GUCY2C, CLIC6, CDC42EP2, SYT5, RYK, ARHGAP29, SPRR1B, SPRED2, OAZ3, CLSTN1, SPEG, MRPL52, MRPS24, PLEKHA1,
MGST3, NBN, XCL2, TMEM138, CBFA2T2, TOPORS, PCIF1, SHISA5, CMIP, S100A10, ADAM12, TBPL2, TAF12, EIF1, CTNNBL1, F2RL1, NNAT, ZFP62, GPR156, CNOT7, WFDC6, TMEM222, MRAP, AGMAT, PTGS1,
SKAP1, DSCC1, TMEM179B, RPS4X, INPP1, CTSD, SYNJ2, COPS3, CD8A, MYOG, RPS14, RHOA, TMEM184B, PCOLCE2, KCNK15, MYBL2, IRF8, TP53INP2, RPL37, TPM2, PRMT5, ENTPD7, CLEC2D, MED28, N4BP2L1,
NDUFB4, EGR3, CRIM1, RBL1, CEACAM20, EXT1, SLC6A12, PLAT, TMEM107, ZNF524, AHDC1, UBXN1, CASP12, PLEK, BRD7, REC8, PDE4DIP, ADNP, SPATA2, FURIN, SGK2, CDC50B, ARAP1, IL17REL, FGFR4,
NEURL2, SLC28A2, IFIT3, FRS3, RPL7L1, PLA2G2E, BST1, NSD1, PFDN2, MICALL1, PPP1R16B, RIMS4, PMF1, GINS1, DNAH5, KPNA3, RAB4B, CALHM3, FGF6, FNIP2, BSDC1, DNAJC28, FBLN2, KL, FBXO48,
SPO11, LYZL1, EPHA3, WFDC11, ZNF655, POGK, C1S, SHISA4, SSR2, CANX, LYG2, SLC22A17, ABTB2, ILF2, EHD4, ATP6V1E2, RXFP3, TMTC1, FHL2, TOX2, EIF4A2, PSMA3, PLEKHA6, KLHL22, TNFRSF11B,
TRIM55, CCNA2, IGFBP1, FGF23, CSF3, GPR19, E2F1, FCHSD2, TIA1, LDLRAD2, ME3, ALDH3A1, SDC2, PLXNB1, RHOQ, RPAP2, PIGT, MIER1, SETD2, SIDT2, TEX2, SEMA4G, KLRC4, HOXA13, OR10J5,
ADIG, SHF, CCDC8, COX7C, WDR74, USP42, ARHGEF9, ZNF256, SSTR2, RPL18A, LEMD1, OVGP1, HEG1, CNTFR, DHX36, PHACTR4, LTBR, CSE1L, UBE2QL1, ATP1B1, BCL2L1, MMP9, ALPK1, TNFSF14, KSR2,
POFUT2, GSC, CLASP1, ZNF552, NPAS3, PTGIS, GBX1, TRIO, TIGD3, FGB, ABCC4, HCG22, DYRK4, RBM4B, TAS2R20, ZFP2, NEDD4, CD59, ZNF197, TMEM42, N4BP2L2, PPEF2, NFIX, ERICH1, AURKA,
TBC1D2, STK4, RGS20, CYP8B1, GPR183, DGUOK, CENPV, DNAJB11, ZBED2, TNC, PTP4A2, KRT7, DPP3, ENTPD4, TCTA, SPTBN2, ANKRD52, CSMD1, ABTB1, LPIN3, ACTG1, WFDC13, ITGB1BP1, ZP1, NPEPL1,
PSEN2, LIMK1, C1R, FBXW7, RBP5, TRIOBP, OSMR, CDH4, VAC14, GCK, PRKCG, FBXO32, TBC1D23, TMEM114, UTP18, OR6V1, IMPDH2, TTYH1, CCT5, TMEM223, TMEM39A, GALNT8, SLC12A5, PRELP, BRWD1,
ST7, TGM2, ESD, FIBIN, SEMA5B, RAD52, MME, SPAG4, GABARAPL1, HMGN4, ANKRD35, MRC2, ZAR1L, PAIP2B, TRIM25, MAP2K3, TBC1D19, SCGB1A1, ABRA, ANGPT2, VIPR1, LMTK1, RCBTB2, SYNRG, ETV6,
KCNK7, CDH6, TMEM8B, CAPZA3, PPP1R1B, SFRP1, ZNF175, MGAT5, GNG8, LILRB4, SCGB2A1, MYO10, TRIM14, ARHGAP40, FAM193B, RAB42, TRHR, MPI, ARFGAP1, GALNT10, RPS28, PRPSAP2, ALKBH5, PKIG, SYTL2,
LDHB, FCHO2, MRPS26, LMTK3, POLD4, TCEA3, DAD1, ADSL, MDH1, CACNA1C, ZNF582, CPSF3, EFEMP1, CLTA, ITGA3, TMEM100, ANTXR1, IVL, RPL31, CLN8, FSCN1, KCNIP2, SHB, LRTM2, ARHGAP22,
MED25, CD72, CREBL2, DERL1, VSIG8, NADK, PDZD2, PHLDA2, TRPS1, PWP2, KDM1A, SOX7, CGRRF1, ZCCHC7, RPS3A, TTLL6, RERG, BCL2A1, ZNF827, LYN, EIF6, CFL2, CHMP5, ADAM23, ZDHHC11,
CNN1, ZNF548, CADM4, CHRD, DCAF4, NLE1, FOXP1, GNG3, CCL21, CDK15, PABPN1, RPLP1, LTK, SLC22A6, KY, ISL1, CAPN1, DEFA6, CD82, SLC22A12, ZBTB8A, REEP1, PARP15, SLC4A2, SAMD4A,
CLEC4M, ZNF24, IQCF3, SLC17A9, LTA4H, TNNC2, SLC6A13, RABIF, NDUFA9, UTP14C, GMEB1, CARD10, TEKT3, MARVELD1, GLI2, LCE3A, ELMO1, TAS1R2, SERPIND1, TMEM177, SP6, LELP1, OR6B1, SIRPD, ID3,
SLC67A2, TMEM154, PLOD2, BSN, DUSP6, CKS1B, MAN1C1, RHBDL3, DNAJA3, PRR7, SNAPC5, ADA, FNTB, BNIPL, PDS5A, AUP1, CCDC134, PRC1, SPARC, CHD4, CYB561, NAT10, USHBP1, C1QTNF3, MAT2A,
KLHL33, G0S2, NUMBL, KRT34, EML6, ACTA2, RASA2, ART4, AGBL5, XRN1, ROPN1L, PITPNC1, PLA1A, HIGD1B, PADI1, TAF7, CLEC6A, CPA4, EGFLAM, SNRPA, RAB11A, CAV1, DUSP15, ZNF416, MEP1A,
IP6K1, TRPM5, NUAK2, POLR2G, FBXO46, PLEK2, RASGRF1, ATPAF2, C1QTNF1, PRB4, ESR2, PLA2G4E, GPR3, FGR, DEFB134, IL18R1, PRSS55, SULT1C3, SNRNP27, LRRC43, RBM14, SNTA1, IGFBP7, SHMT1, MRPS10,
ASAH1, ABCA6, SPPL2B, UBE2Q1, MYO18B, SULT1C2, SORBS1, PFDN4, CLEC7A, NMB, DNAH1, KRAS, IFT52, NUP155, CAPN3, SLC9A2, LRRC10B, ACVRL1, ARL13B, ZFPL1, FCRLB, BAALC, CYP24A1, OR1C1, DNAJC6,
ZNF572, ADAM21, PRPF6, ARHGAP4, ST3GAL5, SEC22C, RASL10B, CEP250, MANBAL, MAT1A, ARMC6, EGFR, TUBB, MAPRE1, GAPDH, ZNF74, PLEKHH1, RNF38, SYNJ2BP, MMP24, FBXO10, LRRC28, CD1E, MDC1, AMN1,
POLG, OR5A2, PKD1L1, CRNN, TRMT2A, CELSR3, CSTL1, RNF175, RNF44, CD69, LIX1L, RPS9, ZNF831, ELL2, CCR2, COG1, STIP1, REEP4, TOP3A, MEF2D, HNRNPH1, FLRT1, PDPN, DPF2, SMYD1,
NBPF1, AKAP6, ABHD5, FCN2, TMED8, EVI2A, PMP22, IL15, ATN1, PNPLA3, RGP1, RNF112, ETFDH, TNS3, NOL9, CDH22, CPSF4L, APLNR, CUEDC1, CDC25A, POU6F2, SHQ1, ELOVL1, PCK1, TMC3,
SSTR4, SNX32, PPP1R12C, NLRP5, PRDM8, RALY, RTN4RL2, CRTC2, KISS1, SLC47A1, CASS4, FADS3, ZNF148, SMCR8, PRSS27, RECK, TLE3, MMACHC, CEBPD, CSTF1, HAT1, E2F2, SLN, OR2S2, ACRBP,
INHBB, FIGLA, PTPN1, SOD3, FIBP, NDRG3, INTS10, ANXA5, ESRP2, PLTP, ABI3, FOXL1, PDLIM5, FOXI3, PHTF1, RNASEH2C, AATF, RPH3A, ST3GAL6, GNAI2, ACYP1, TTC39C, SQLE, TARBP1, ISG20L2,
VIT, SHMT2, PLA2G4F, ALG8, ANXA4, RCAN3, SEPSECS, ARHGEF10L, PRSS48, DEFB115, GNAT1, CDKN1B, CCDC88A, CECR2, VAPB, TMEM156, SPATS2, SEZ6L, USP5, HK2, DGCR2, LTF, NYNRIN, HAPLN2, ZC3H6,
CBR3, B4GALNT3, ZNF337, ARHGAP23, ERC1, TNFRSF1A, ALDH1B1, NINJ2, LFNG, KRT23, MLF2, XKR6, FAM167A, SOCS5, DEFA3, PKHD1L1, SLC18A1, NSMCE2, TRH, EHMT1, CST11, THNSL2, HECTD1, PSMD4, TRA2B,
ARFRP1, SLC39A8, GSG1, SEMG2, ZNF772, LDHAL6B, FAM170B, AQP8, ISY1, FBXO2, LMAN2L, OR6K6, TMX2, SNRNP200, CHID1, PRG3, ZFYVE19, ZNF586, CHD6, CUZD1, ZNF687, PROX2, NSUN2, BDKRB1, TBKBP1,
PTHLH, CHMP4B, ALDH3A2, FRMPD1, MYH9, CD40, SOST, SNTB1, CD3D, RELA, ATL3, MRPL16, ABHD4, CREG2, KLF3, FTL, DEFA4, HEXIM1, NFATC2, DIP2A, TRPV2, LRFN5, SPATS2L, WFDC1, MT1E,
APCDD1L, TFCP2L1, VSTM2L, BCL2L14, OR10V1, MAGI1, UBE2S, IGFBP2, SFRP2, RNASE4, SEC22B, SACK1D, GOT2, CXCL1, ANO10, MTUS1, AFF1, ZNF501, ZNF134, CD302, SYN3, MDM4, TSG101, CDK20, ZFP36L1,
EFHC1, TMCC1, SOX10, IL6R, RALB, IP6K2, ACAA1, PPP1R10, SACK1A, SNX22, MRGPRX1, TMSB10, ADD2, WDFY3, UROD, DOK2, PTPRH, ERI3, BANF1
